Organism: Homo sapiens
Source: ChEA3 tissue library, innate immunity
Content: genes co-expressed with the factor in samples of this tissue

Co-expressed genes (300):
CNGA3, FGF10, TRPC3, CICP7, TOMM20P4, CCDC33, RP11-335F8.2, MSMP, BUD13P1, RP11-78F17.3, RP11-320P11.1, ACNATP, UNGP3, OR5C1, RP11-115M14.1, MED28P7, RP11-662B19.1, RP11-162I7.2, RP11-712B9.5, GOLGA8G, TAS2R50, RP11-388G3.1, CTD-2290P7.1, BRI3P1, ATP6V0CP3,
IGHV1-18, RP11-252A24.8, SLC38A8, AC114812.9, RP11-68I18.2, RP11-362I1.2, CH17-39B16.5, AC004980.10, RP11-294C11.5, DEFB108B, AL022578.1, RP11-754I20.3, TRIM80P, RP11-727A23.8, ZNF415P1, HMGN2P19, RP11-1H15.1, ZNF300P1, ZNF98, RP11-113A11.1, RP11-732A19.1, AC096921.2, IGLV2-14, CTD-2158P22.1, EIF4BP5,
HNRNPA3P7, GTF2IP14, LMO7DN, AC017035.2, ADH7, ZNF883, RPS3P7, RPL21P129, UBA52P6, RP13-488H8.1, HMGN2P20, FAM90A2P, SLC25A24P1, RPSAP21, ZBED8L, SPDYE17, RP11-429P3.2, CTD-2102P23.1, FXYD7, LGALS9DP, ALKAL2, UGT2B4, SLC13A4, RPL36AP26, ST13P4,
RP11-7G12.1, IGHV5-78, CCT7P1, RP11-266K4.1, MRPS18AP1, CSNK1G2P1, AC011933.2, RPS3AP39, AZGP1, GOLGA8F, RP11-796G6.1, CH17-39B16.1, OR10V3P, RP11-98J23.2, HNRNPA3P15, AC016142.1, AC104981.1, AL133335.1, SH3BGR, PRR5-ARHGAP8, RP11-218F4.2, FBLN7, USP44, PLA2G6, PRKCZ,
SLC25A22, IGHV1-69, RPSAP39, AC073465.3, YTHDF2P1, BACH2, IGLL5, RP11-536C10.12, CPLX4, CLCN3P1, BMS1P22, RPS10P16, RP11-638I8.1, SMPD4P1, AC096582.9, ZFP62, ZSWIM9, ST13P6, KLHL14, RAD51L3-RFFL, ISL1, CTC-308K20.3, PHLPP1, RP11-183G22.1, RP11-193E15.4,
RP11-389O22.5, SNX29P2, SNTG2, RPS18P6, PSAPL1, DNAI2, BOLA2P2, SUMO1P4, RPSAP54, ODAD2, SPIN2A, PRELID2, CDC42P1, RPS26P3, SLC25A1P5, C14orf93, RPL7AP4, PPIAL4C, METTL14, ARMCX2, AC016582.2, AL137860.1, PCDHGA9, AC109829.2, ZKSCAN8,
RP4-612B18.1, RAD18, GLCCI1, ANKRD46, COL9A3, TRO, OSCP1, RP11-592N21.1, EDC3, PRRG2, AC015922.5, RP11-146N23.1, RPL3P1, SHPRH, ABCB4, IGLC1, PCSK1, ZG16, RPS4XP13, QSOX2, ST13P19, ZNF738, LDOC1, DPY19L2P3, S100PBP,
PCSK4, RP11-407P2.1, RP11-477G18.1, RP1-278E11.3, OTUD7A, RPS6P25, PGF, APLN, EPHX4, RP11-122G18.7, NRL, RPSAP4, NEIL1, ABLIM1, MMUT, CLDN10, RP1-89D4.1, GLCE, BTBD17, AKNAD1, CDX2, UPRT, DNAAF6, CTC-484M2.1, CLCC1,
TNFRSF19, KIF19, RP11-1264N5.1, ASIC4, KCTD1, TSLIG3B, ROR1, CYP2B7P, RPL23AP57, IFT88, ORC2, RPS26P4, RPL7P1, ARIH2OS, ANKRD7, FANCG, AASS, PCDHB16, RHPN2, MRPS14, MAPKBP1, RP11-65E22.2, CTC-559E9.6, RP11-242D8.2, LRRC43,
LMNTD2, SH3GL3, ZNF875, GGNBP1, ARHGAP24, DIP2C, SLC41A1, NBPF2P, TSC2, SEC31B, ANGPTL1, RP3-340H11.2, FAM220A, CHRDL1, WNT7B, RAB3B, CENPQ, FBH1, CFAP53, LNX1, SULT1C4, RP11-460E7.8, RPSAP12, RP11-104D3.2, CC2D2A,
ZBED8, BLCAP, SS18, PPL, FAHD2B, NANOGNB, CDC23, RPL7P6, TCEA3, RHOJ, FBXO21, TLCD3B, PAX5, PCDH15, ZFP30, ACSM6, PATL2, SUN1, PECR, SOCS7, MGAT5B, RORC, NPM1P24, CSTF2T, TASP1,
IGLV2-23, SLC38A3, CCDC51, DNAH7, BICD1, CNPY1, UPF3A, WI2-89927D4.1, MISP, ZNF385D, SCN3A, XPR1, NCBP2, RP1-217P22.2, RPL7P9, RBM4B, FOXP2, RAD17, CXCR5, IGDCC3, SH3GL1P1, ENOPH1, CABP7, CLCN3, C1QTNF2

Transcription factor: ZNF385B (zinc finger protein 385B)
